C1ql3
Mus musculus, miEAA, miRTarBase mature

microRNAs (4):
- mmu-miR-15a-5p
- mmu-miR-26a-5p
- mmu-miR-30e-5p
- mmu-miR-9-5p
